Organism: Macaca mulatta
Source: Gene Ontology annotations
Aspect: biological process
Evidence codes: IEA electronic annotation

Genes annotated directly (1):
- TAPBP (TAP binding protein): involved in, IEA

GO term: peptide antigen stabilization
Any process involved in maintaining the structure and integrity of a peptide antigen and preventing it from being degraded.
Identifier: GO:0050823
Parent terms: is a peptide stabilization; part of antigen processing and presentation of peptide antigen
